# Signaling by ERBB4

Organism: Homo sapiens
Source: Harmonizome dataset Reactome Pathways 2014
Set type: pathway

Genes (154):
ADAM17, AGO1, AGO2, AGO3, AGO4, AKT1, AKT1S1, AKT2, AKT3, APH1A, APH1B, BAD, BTC, BTRC, CASP9, CD19, CD28, CD80, CD86, CDK1, CDKN1A, CDKN1B, CHUK, CREB1, CSH1,
CSN2, CUL1, CXCL12, EGF, EGFR, ERBB2, ERBB3, ERBB4, EREG, ESR1, FGF1, FGF10, FGF16, FGF17, FGF18, FGF19, FGF2, FGF20, FGF22, FGF23, FGF3, FGF4, FGF5, FGF6, FGF7,
FGF8, FGF9, FGFR1, FGFR2, FGFR3, FGFR4, FOXO1, FOXO3, FOXO4, FRS2, FYN, GAB1, GFAP, GH1, GH2, GHR, GRB2, GSK3A, GSK3B, HBEGF, HRAS, IL6, IL6R, IL6ST, IRS1,
IRS2, ITCH, JAK1, JAK2, KIT, KITLG, KL, KLB, KRAS, LCK, MAP2K1, MAP2K2, MAPK1, MAPK3, MAPKAP1, MDM2, MIR26A1, MIR26A2, MLST8, MOV10, MTOR, NCOR1, NCSTN, NEDD4, NR4A1,
NRAS, NRG1, NRG2, NRG3, NRG4, PDGFA, PDGFB, PDGFRA, PDGFRB, PDPK1, PGR, PHLPP1, PHLPP2, PIK3CA, PIK3CB, PIK3CD, PIK3R1, PIK3R2, PIK3R3, PRL, PRLR, PSEN2, PSENEN, PTEN, PTPN11,
RAF1, RBX1, RICTOR, RPS27A, RPS6KB2, S100B, SH2B1, SHC1, SKP1, SOS1, STAT5A, STAT5B, TAB2, THEM4, TNRC6A, TNRC6B, TNRC6C, TRAT1, TRIB3, TSC2, TYK2, UBA52, UBB, UBC, VAV1,
WWOX, WWP1, YAP1, YWHAB

Link: http://www.reactome.org/PathwayBrowser/#/R-HSA-1236394
